# Pregnancy associated hypertension

Organism: Homo sapiens
Source: Enrichr library DisGeNET
Set type: genes associated with a disease
Resource: https://www.disgenet.org

Genes (19):
- ACE (angiotensin I converting enzyme)
- AGT (angiotensinogen)
- AGTR1 (angiotensin II receptor type 1)
- APOC3 (apolipoprotein C3)
- ESR1 (estrogen receptor 1)
- HP (haptoglobin)
- ICAM1 (intercellular adhesion molecule 1)
- KLK1 (kallikrein 1)
- LEP (leptin)
- LIPC (lipase C, hepatic type)
- LIPE (lipase E, hormone sensitive type)
- MIR210 (microRNA 210)
- MMP2 (matrix metallopeptidase 2)
- MMP9 (matrix metallopeptidase 9)
- NOS3 (nitric oxide synthase 3)
- NR3C2 (nuclear receptor subfamily 3 group C member 2)
- TIMP1 (TIMP metallopeptidase inhibitor 1)
- TIMP2 (TIMP metallopeptidase inhibitor 2)
- VCAM1 (vascular cell adhesion molecule 1)
